Disease: Myelomonocytic leukemia
Species: Homo sapiens
Database: DisGeNET, curated associations
UMLS: C0027019
Class: Neoplastic Process

Associated genes (5):
- CBL (Cbl proto-oncogene): score 0.31; CGI; 0 papers
- NRAS (NRAS proto-oncogene, GTPase): score 0.30; CGI; 0 papers
- PTPN11 (protein tyrosine phosphatase non-receptor type 11): score 0.30; CGI; 0 papers
- ARHGAP26 (Rho GTPase activating protein 26): score 0.30; CGI; 0 papers
- SETBP1 (SET binding protein 1): score 0.30; CGI; 0 papers
